Organism: Homo sapiens
Source: Harmonizome dataset HPO Gene-Disease Associations
Set type: phenotype
Association: gene-phenotype associations by mapping disease genes to disease phenotypes
Measurement: association by data aggregation

Genes (276):
A2ML1, ACOX1, ACTG2, AHI1, AKT1, ALX1, ALX4, AMER1, ANKRD11, ANTXR1, ARID1B, ARL13B, ARL6, ARVCF, ASXL1, B3GALNT2, B3GLCT, B3GNT1, B9D1, B9D2, BAZ1B, BBIP1, BBS1, BBS10, BBS12,
BBS2, BBS4, BBS5, BBS7, BBS9, BCOR, BPNT2, BRAF, BUB1, BUB1B, BUB3, C12orf57, CAMKMT, CANT1, CC2D2A, CCBE1, CCDC22, CD96, CDC6, CDKN1C, CDT1, CEP290, CEP41, CEP57, CHD7,
CHL1, CHRNA1, CHRNA7, CHRND, CHRNG, CHST14, CLIP2, CNTN4, COG1, COL11A1, COL11A2, COL2A1, COL3A1, COL4A1, COMT, CPLANE1, CRBN, CRPPA, CSPP1, CTNND2, DHCR24, DHCR7, DHODH, DIS3L2, DLL3,
DNMT3B, DOK7, DSE, EFTUD2, EIF4A3, ELN, EPHX1, ERCC1, ERF, EXT1, EZH2, FAM111A, FAM20C, FAT4, FBN1, FGD1, FGF10, FGF20, FGFR1, FGFR2, FGFR3, FIG4, FKRP, FKTN, FRAS1,
FREM2, GABRD, GBA1, GLE1, GLI3, GP1BB, GPC3, GPC4, GPC6, GRIP1, GTF2I, GTF2IRD1, HBA1, HBA2, HDAC6, HDAC8, HES7, HIRA, HOXD13, HRAS, HSPG2, HYLS1, IFT27, IGBP1, INPP5E,
INSR, ITGA8, KAT6B, KCNAB2, KIF22, KIF7, KRAS, LARGE1, LETM1, LFNG, LIG4, LIMK1, LMNA, LRP2, LZTFL1, MAP2K1, MAP2K2, MBTPS2, MED12, MEIS2, MESP2, MKKS, MKS1, MPST, MVK,
NAA10, NELFA, NF1, NIPBL, NOTCH2, NPHP1, NRAS, NSD1, NSD2, NSUN2, OCRL, OFD1, ORC1, ORC4, ORC6, OTX2, PAFAH1B1, PCNT, PDE6D, PEX1, PEX10, PEX11B, PEX12, PEX13, PEX14,
PEX16, PEX19, PEX2, PEX26, PEX3, PEX5, PEX6, PIEZO2, PKHD1, POMGNT1, POMGNT2, POMK, POMT1, POMT2, PORCN, PPM1B, PRDM16, PREPL, PRRX1, PTCH1, PTEN, PTF1A, PTH1R, PTPN11, RAB18,
RAB3GAP1, RAB3GAP2, RAB40AL, RAD21, RAF1, RAI1, RAPSN, RARB, RB1, RBM10, RBM8A, RECQL4, RET, RFC2, RIT1, RMRP, RNU4ATAC, ROR2, RPGRIP1, RPGRIP1L, RXYLT1, SATB2, SDCCAG8, SEMA3E, SEMA5A,
SETBP1, SF3B4, SHOC2, SIM1, SKI, SLC26A2, SLC3A1, SMC1A, SMC3, SOS1, SOX9, SPRED1, SRCAP, STRA6, TBC1D20, TBCE, TBL2, TBX1, TBX2, TBX4, TCTN1, TCTN2, TCTN3, TFAP2A, TMCO1,
TMEM138, TMEM216, TMEM231, TMEM237, TMEM67, TMEM70, TRIM32, TRPS1, TRPV4, TTC8, TWIST1, UFD1, UMPS, UPF3B, VIPAS39, VPS33B, WASHC5, WDPCP, WNT5A, WNT7A, XYLT1, YWHAE, ZBTB24, ZDHHC9, ZMPSTE24,
ZNF423

Set: low-set, posteriorly rotated ears
Ears that are low-set (HP:0000369) and posteriorly rotated (HP:0000358). (Human Phenotype Ontology, HP_0000368)
Link: http://compbio.charite.de/hpoweb/showterm?id=HP:0000368
